Organism: Mus musculus
Source: miEAA, miRPathDB GO Cellular component mature

microRNAs (1):
- mmu-let-7a-5p

microRNA set: senescence-associated heterochromatin focus
